# phospholipase A2 activator activity

Organism: Sus scrofa
Source: Gene Ontology annotations
Aspect: molecular function
Evidence codes: IEA electronic annotation

Binds to and increases the activity of the enzyme phospholipase A2.

Genes annotated directly (1):
- PLAA (phospholipase A2 activating protein): enables, IEA

Identifier: GO:0016005
Parent terms: is a phospholipase activator activity
